regulation of AMPA receptor activity (GO:2000311)
Homo sapiens, miEAA, GO Annotations indirect mature

microRNAs (517):
hsa-let-7b-5p, hsa-let-7c-5p, hsa-let-7d-5p, hsa-let-7e-5p, hsa-miR-106a-5p, hsa-miR-106b-5p, hsa-miR-1206, hsa-miR-1226-3p, hsa-miR-1234-3p, hsa-miR-1237-3p, hsa-miR-1237-5p, hsa-miR-1238-3p, hsa-miR-1245a, hsa-miR-1247-3p, hsa-miR-1248, hsa-miR-1249-5p, hsa-miR-1251-3p, hsa-miR-1265, hsa-miR-1270, hsa-miR-1272, hsa-miR-1273h-5p, hsa-miR-1275, hsa-miR-1279, hsa-miR-1285-5p, hsa-miR-1286,
hsa-miR-1287-5p, hsa-miR-129-1-3p, hsa-miR-129-2-3p, hsa-miR-129-5p, hsa-miR-1291, hsa-miR-1296-3p, hsa-miR-1298-5p, hsa-miR-1301-3p, hsa-miR-1301-5p, hsa-miR-1303, hsa-miR-1304-3p, hsa-miR-132-5p, hsa-miR-1321, hsa-miR-1323, hsa-miR-1343-5p, hsa-miR-135b-5p, hsa-miR-143-5p, hsa-miR-149-3p, hsa-miR-1538, hsa-miR-15a-5p, hsa-miR-15b-3p, hsa-miR-15b-5p, hsa-miR-16-5p, hsa-miR-17-5p, hsa-miR-1827,
hsa-miR-185-5p, hsa-miR-186-5p, hsa-miR-18a-3p, hsa-miR-1911-3p, hsa-miR-1915-5p, hsa-miR-193a-3p, hsa-miR-193b-3p, hsa-miR-193b-5p, hsa-miR-194-3p, hsa-miR-195-5p, hsa-miR-197-3p, hsa-miR-200b-3p, hsa-miR-200c-3p, hsa-miR-203b-3p, hsa-miR-204-5p, hsa-miR-205-3p, hsa-miR-205-5p, hsa-miR-20a-5p, hsa-miR-20b-5p, hsa-miR-21-5p, hsa-miR-211-5p, hsa-miR-2114-3p, hsa-miR-2117, hsa-miR-214-3p, hsa-miR-216b-3p,
hsa-miR-222-3p, hsa-miR-223-3p, hsa-miR-224-5p, hsa-miR-2276-5p, hsa-miR-2278, hsa-miR-23a-3p, hsa-miR-2681-3p, hsa-miR-26a-1-3p, hsa-miR-26a-2-3p, hsa-miR-26b-3p, hsa-miR-26b-5p, hsa-miR-296-3p, hsa-miR-302a-3p, hsa-miR-302b-3p, hsa-miR-302c-3p, hsa-miR-302d-3p, hsa-miR-302e, hsa-miR-30b-3p, hsa-miR-30c-1-3p, hsa-miR-30c-2-3p, hsa-miR-31-3p, hsa-miR-3120-5p, hsa-miR-3124-3p, hsa-miR-3135b, hsa-miR-3140-5p,
hsa-miR-3145-5p, hsa-miR-3150a-3p, hsa-miR-3150b-3p, hsa-miR-3153, hsa-miR-3154, hsa-miR-3158-3p, hsa-miR-3160-5p, hsa-miR-3161, hsa-miR-3163, hsa-miR-3173-3p, hsa-miR-3173-5p, hsa-miR-3175, hsa-miR-3179, hsa-miR-3180, hsa-miR-3180-3p, hsa-miR-3180-5p, hsa-miR-3182, hsa-miR-3183, hsa-miR-3184-5p, hsa-miR-3185, hsa-miR-3187-3p, hsa-miR-3190-5p, hsa-miR-3196, hsa-miR-3202, hsa-miR-329-3p,
hsa-miR-335-5p, hsa-miR-34b-3p, hsa-miR-3605-5p, hsa-miR-3609, hsa-miR-3614-5p, hsa-miR-3615, hsa-miR-3619-5p, hsa-miR-362-3p, hsa-miR-3621, hsa-miR-3646, hsa-miR-3650, hsa-miR-3662, hsa-miR-3663-5p, hsa-miR-3664-3p, hsa-miR-3665, hsa-miR-3679-3p, hsa-miR-3680-5p, hsa-miR-3682-3p, hsa-miR-3689a-3p, hsa-miR-3689b-3p, hsa-miR-3689c, hsa-miR-3689d, hsa-miR-369-3p, hsa-miR-3690, hsa-miR-371a-5p,
hsa-miR-371b-5p, hsa-miR-372-3p, hsa-miR-372-5p, hsa-miR-373-3p, hsa-miR-373-5p, hsa-miR-374a-5p, hsa-miR-374b-5p, hsa-miR-377-5p, hsa-miR-378a-3p, hsa-miR-378a-5p, hsa-miR-378b, hsa-miR-378c, hsa-miR-378d, hsa-miR-378e, hsa-miR-378f, hsa-miR-378h, hsa-miR-378i, hsa-miR-382-3p, hsa-miR-3913-3p, hsa-miR-3914, hsa-miR-3919, hsa-miR-3928-3p, hsa-miR-3929, hsa-miR-3938, hsa-miR-3941,
hsa-miR-3942-3p, hsa-miR-422a, hsa-miR-423-5p, hsa-miR-424-5p, hsa-miR-4252, hsa-miR-4254, hsa-miR-4258, hsa-miR-4260, hsa-miR-4261, hsa-miR-4270, hsa-miR-4273, hsa-miR-4277, hsa-miR-4279, hsa-miR-4287, hsa-miR-429, hsa-miR-4291, hsa-miR-4306, hsa-miR-4433a-3p, hsa-miR-4434, hsa-miR-4435, hsa-miR-4438, hsa-miR-4441, hsa-miR-4446-3p, hsa-miR-4447, hsa-miR-4452,
hsa-miR-4469, hsa-miR-4472, hsa-miR-4474-5p, hsa-miR-4478, hsa-miR-4488, hsa-miR-4491, hsa-miR-4494, hsa-miR-4496, hsa-miR-450a-2-3p, hsa-miR-4510, hsa-miR-4516, hsa-miR-4519, hsa-miR-4525, hsa-miR-4529-5p, hsa-miR-4531, hsa-miR-454-5p, hsa-miR-4635, hsa-miR-4644, hsa-miR-4649-3p, hsa-miR-4652-3p, hsa-miR-4657, hsa-miR-466, hsa-miR-4663, hsa-miR-4665-3p, hsa-miR-4665-5p,
hsa-miR-4668-5p, hsa-miR-4672, hsa-miR-4680-3p, hsa-miR-4683, hsa-miR-4685-3p, hsa-miR-4685-5p, hsa-miR-4688, hsa-miR-4689, hsa-miR-4695-3p, hsa-miR-4695-5p, hsa-miR-4697-3p, hsa-miR-4697-5p, hsa-miR-4701-5p, hsa-miR-4705, hsa-miR-4708-5p, hsa-miR-4710, hsa-miR-4716-3p, hsa-miR-4716-5p, hsa-miR-4722-5p, hsa-miR-4723-3p, hsa-miR-4723-5p, hsa-miR-4728-3p, hsa-miR-4728-5p, hsa-miR-4739, hsa-miR-4743-3p,
hsa-miR-4745-3p, hsa-miR-4747-5p, hsa-miR-4755-3p, hsa-miR-4755-5p, hsa-miR-4756-3p, hsa-miR-4756-5p, hsa-miR-4764-5p, hsa-miR-4768-3p, hsa-miR-4768-5p, hsa-miR-4778-3p, hsa-miR-4779, hsa-miR-4784, hsa-miR-4786-3p, hsa-miR-4789-5p, hsa-miR-4796-3p, hsa-miR-483-3p, hsa-miR-483-5p, hsa-miR-485-5p, hsa-miR-487b-3p, hsa-miR-491-5p, hsa-miR-497-3p, hsa-miR-497-5p, hsa-miR-499a-3p, hsa-miR-499b-5p, hsa-miR-5006-3p,
hsa-miR-500b-3p, hsa-miR-5010-5p, hsa-miR-502-5p, hsa-miR-506-5p, hsa-miR-508-5p, hsa-miR-5088-5p, hsa-miR-510-5p, hsa-miR-512-5p, hsa-miR-5187-3p, hsa-miR-5189-5p, hsa-miR-5192, hsa-miR-5193, hsa-miR-5196-5p, hsa-miR-5197-5p, hsa-miR-519d-3p, hsa-miR-520a-3p, hsa-miR-520a-5p, hsa-miR-520b-3p, hsa-miR-520c-3p, hsa-miR-520d-3p, hsa-miR-520d-5p, hsa-miR-520e-3p, hsa-miR-520f-3p, hsa-miR-524-5p, hsa-miR-525-5p,
hsa-miR-526b-3p, hsa-miR-526b-5p, hsa-miR-539-5p, hsa-miR-548a-5p, hsa-miR-548aa, hsa-miR-548ab, hsa-miR-548ad-5p, hsa-miR-548ae-3p, hsa-miR-548ae-5p, hsa-miR-548ah-3p, hsa-miR-548ah-5p, hsa-miR-548aj-3p, hsa-miR-548ak, hsa-miR-548am-3p, hsa-miR-548am-5p, hsa-miR-548ap-3p, hsa-miR-548ap-5p, hsa-miR-548aq-3p, hsa-miR-548aq-5p, hsa-miR-548ar-5p, hsa-miR-548as-5p, hsa-miR-548au-5p, hsa-miR-548av-5p, hsa-miR-548ay-5p, hsa-miR-548b-5p,
hsa-miR-548bb-5p, hsa-miR-548c-3p, hsa-miR-548c-5p, hsa-miR-548d-5p, hsa-miR-548h-5p, hsa-miR-548i, hsa-miR-548j-3p, hsa-miR-548j-5p, hsa-miR-548k, hsa-miR-548l, hsa-miR-548o-3p, hsa-miR-548o-5p, hsa-miR-548s, hsa-miR-548t-3p, hsa-miR-548w, hsa-miR-548x-3p, hsa-miR-548y, hsa-miR-551b-5p, hsa-miR-552-3p, hsa-miR-5572, hsa-miR-5585-3p, hsa-miR-5586-3p, hsa-miR-559, hsa-miR-5680, hsa-miR-5690,
hsa-miR-5692b, hsa-miR-5692c, hsa-miR-5693, hsa-miR-5698, hsa-miR-5703, hsa-miR-578, hsa-miR-580-5p, hsa-miR-583, hsa-miR-584-3p, hsa-miR-588, hsa-miR-599, hsa-miR-603, hsa-miR-6086, hsa-miR-6127, hsa-miR-6129, hsa-miR-6130, hsa-miR-6131, hsa-miR-6133, hsa-miR-6134, hsa-miR-615-5p, hsa-miR-616-5p, hsa-miR-620, hsa-miR-623, hsa-miR-625-5p, hsa-miR-627-3p,
hsa-miR-640, hsa-miR-642a-5p, hsa-miR-6499-3p, hsa-miR-6500-3p, hsa-miR-6502-5p, hsa-miR-6504-3p, hsa-miR-6505-5p, hsa-miR-6513-3p, hsa-miR-6514-3p, hsa-miR-6515-3p, hsa-miR-6516-3p, hsa-miR-652-3p, hsa-miR-653-3p, hsa-miR-655-5p, hsa-miR-660-3p, hsa-miR-665, hsa-miR-670-3p, hsa-miR-671-5p, hsa-miR-6729-3p, hsa-miR-6731-3p, hsa-miR-6731-5p, hsa-miR-6733-5p, hsa-miR-6734-3p, hsa-miR-6739-5p, hsa-miR-6740-3p,
hsa-miR-6740-5p, hsa-miR-6741-3p, hsa-miR-6743-5p, hsa-miR-6749-3p, hsa-miR-6751-5p, hsa-miR-6752-3p, hsa-miR-6754-5p, hsa-miR-6758-3p, hsa-miR-6760-5p, hsa-miR-6763-5p, hsa-miR-6766-3p, hsa-miR-6769b-3p, hsa-miR-6770-5p, hsa-miR-6775-3p, hsa-miR-6777-5p, hsa-miR-6779-5p, hsa-miR-6780a-5p, hsa-miR-6783-5p, hsa-miR-6785-5p, hsa-miR-6788-5p, hsa-miR-6790-3p, hsa-miR-6794-5p, hsa-miR-6795-3p, hsa-miR-6797-5p, hsa-miR-6798-5p,
hsa-miR-6799-3p, hsa-miR-6803-5p, hsa-miR-6807-5p, hsa-miR-6808-5p, hsa-miR-6809-3p, hsa-miR-6816-5p, hsa-miR-6817-3p, hsa-miR-6821-3p, hsa-miR-6825-5p, hsa-miR-6826-3p, hsa-miR-6832-3p, hsa-miR-6832-5p, hsa-miR-6833-3p, hsa-miR-6837-5p, hsa-miR-6838-5p, hsa-miR-6841-3p, hsa-miR-6843-3p, hsa-miR-6845-3p, hsa-miR-6846-5p, hsa-miR-6847-3p, hsa-miR-6848-3p, hsa-miR-6848-5p, hsa-miR-6849-3p, hsa-miR-6851-5p, hsa-miR-6858-5p,
hsa-miR-6867-3p, hsa-miR-6868-3p, hsa-miR-6870-5p, hsa-miR-6873-3p, hsa-miR-6875-3p, hsa-miR-6883-3p, hsa-miR-6883-5p, hsa-miR-6884-5p, hsa-miR-6886-3p, hsa-miR-6887-3p, hsa-miR-6888-3p, hsa-miR-6889-5p, hsa-miR-6890-5p, hsa-miR-6891-5p, hsa-miR-6892-3p, hsa-miR-6893-5p, hsa-miR-6894-3p, hsa-miR-6895-3p, hsa-miR-7-5p, hsa-miR-7106-5p, hsa-miR-7107-5p, hsa-miR-7108-3p, hsa-miR-7109-3p, hsa-miR-7109-5p, hsa-miR-7110-3p,
hsa-miR-7111-5p, hsa-miR-7113-3p, hsa-miR-7113-5p, hsa-miR-7151-3p, hsa-miR-7153-3p, hsa-miR-7156-3p, hsa-miR-7156-5p, hsa-miR-7158-3p, hsa-miR-7160-5p, hsa-miR-7162-3p, hsa-miR-744-5p, hsa-miR-760, hsa-miR-761, hsa-miR-764, hsa-miR-765, hsa-miR-766-5p, hsa-miR-7704, hsa-miR-7844-5p, hsa-miR-7847-3p, hsa-miR-7855-5p, hsa-miR-8054, hsa-miR-8055, hsa-miR-8077, hsa-miR-8079, hsa-miR-8080,
hsa-miR-8084, hsa-miR-8085, hsa-miR-8485, hsa-miR-873-5p, hsa-miR-877-3p, hsa-miR-887-5p, hsa-miR-892c-5p, hsa-miR-922, hsa-miR-92a-2-5p, hsa-miR-92a-3p, hsa-miR-92b-5p, hsa-miR-93-5p, hsa-miR-935, hsa-miR-939-5p, hsa-miR-940, hsa-miR-95-5p, hsa-miR-9500
